XBP1 (Saccharomyces cerevisiae): relations recorded in curated interaction databases

XBP1 interacts with ART5 (IntAct) [PMID 17559233]; ATG13 (IntAct) [PMID 17559233]; CCR4 (BioGRID) [PMID 29158339]; CDC25 (IntAct) [PMID 17559233]; CDH1 (IntAct) [PMID 17559233]; HLR1 (IntAct) [PMID 17559233]; LRE1 (IntAct) [PMID 17559233]; LSP1 (IntAct) [PMID 17559233]; MAF1 (IntAct) [PMID 17559233]; MCM10 (IntAct) [PMID 17559233]; MHP1 (IntAct) [PMID 17559233]; MKS1 (IntAct) [PMID 17559233]; NAB2 (BioGRID) [PMID 19840948]; NPR1 (IntAct) [PMID 17559233]; NRD1 (BioGRID) [PMID 22028667]; PEF1 (IntAct) [PMID 17559233]; PTK1 (IntAct) [PMID 17559233]; PTK2 (IntAct) [PMID 17559233]; RAI1 (IntAct) [PMID 17559233]; RBL2 (IntAct) [PMID 17559233]; RCN2 (IntAct) [PMID 17559233]; ROD1 (IntAct) [PMID 17559233]; RPS3 (IntAct) [PMID 17559233]; SAP1 (IntAct) [PMID 17559233]; SLX4 (IntAct) [PMID 17559233].
XBP1 interacts with SND1 (IntAct) [PMID 17559233]; SNT1 (IntAct) [PMID 17559233]; SSA1 (IntAct) [PMID 17559233, 19536198]; SSA2 (IntAct) [PMID 16429126, 17559233]; SYT1 (IntAct) [PMID 17559233]; UTP6 (IntAct) [PMID 17559233].